# glucan metabolic process

Organism: Homo sapiens
Source: Harmonizome dataset GO Biological Process Annotations 2025
Set type: biological process
Association: gene-biological process associations from curated gene annotations
Measurement: association by literature curation

The chemical reactions and pathways involving glucans, polysaccharides consisting only of glucose residues. (Gene Ontology, GO_0044042)

Genes (11):
- G6PC1 (glucose-6-phosphatase catalytic subunit 1)
- GBE1 (1,4-alpha-glucan branching enzyme 1)
- GSK3B (glycogen synthase kinase 3 beta)
- NHLRC1 (NHL repeat containing E3 ubiquitin protein ligase 1)
- PHKG1 (phosphorylase kinase catalytic subunit gamma 1)
- PHKG2 (phosphorylase kinase catalytic subunit gamma 2)
- PPP1R3C (protein phosphatase 1 regulatory subunit 3C)
- PRKAG2 (protein kinase AMP-activated non-catalytic subunit gamma 2)
- PYGL (glycogen phosphorylase L)
- PYGM (glycogen phosphorylase, muscle associated)
- UGP2 (UDP-glucose pyrophosphorylase 2)

Link: http://amigo.geneontology.org/amigo/term/GO:0044042
